transcriptional start site selection at RNA polymerase II promoter
Candida albicans SC5314, Gene Ontology annotations

Any process involved in the selection of the specific location within the template strand of an RNA polymerase II promoter for hybridization of the cognate ribonucleotides and formation of first phosphodiester bond within the nascent transcript.

Identifier: GO:0001174
Parent terms: is a DNA-templated transcriptional start site selection; part of transcription initiation at RNA polymerase II promoter
Aspect: biological process
Evidence codes: IBA biological aspect of ancestor

Genes annotated directly (2):
- SUA71 (transcription factor TFIIB): involved in, IBA
- SUA72 (Sua72p): involved in, IBA
